Organism: Homo sapiens
Source: Harmonizome
curated annotations of genes with cellular components

monomeric IgA immunoglobulin complex: IGHA1, IGHA2, IGKV3-20, JCHAIN
  A protein complex composed of two identical immunoglobulin heavy chains of an IgA isotype and two identical immunoglobulin light chains, held together by disulfide bonds, and present in the extracellular space, in mucosal areas or other tissues, or circulating in the blood or lymph. (Gene Ontology, GO_0071748)
neuronal ribonucleoprotein granule: EIF4EBP2, FMR1, UHMK1
  A ribonucleoprotein complex that is found in the cytoplasm of axons and dendrites, and transports translationally silenced mRNAs to dendritic synapses, where they are released and translated in response to specific exogenous stimuli. (Gene Ontology, GO_0071598)
palmitoyltransferase complex: GOLGA7, GOLGA7B, ZDHHC9
  A protein complex with palmitoyltransferase activity. (Gene Ontology, GO_0002178)
cytolytic granule membrane: ARL8B, LAMP1, NKG7
catalase complex: CAT
glycine-gated chloride channel complex: GLRA3, GLRB
  A protein complex that forms a transmembrane channel through which chloride ions may pass in response to glycine binding to the channel complex or one of its constituent parts. (Gene Ontology, GO_0016935)
polytene chromosome: KMT5A
  A type of chromosome in a polyploid cell, formed when multiple copies of homologous chromosomes are aligned side by side to give a giant chromosome in which distinct chromosome bands are readily visible. (Gene Ontology, GO_0005700)
growth cone filopodium: FMR1
caveola neck: LRRK2
U4atac snRNP: PRPF31, SNU13
  A ribonucleoprotein complex that contains small nuclear RNA U4atac. (Gene Ontology, GO_0005690)
rod photoreceptor disc membrane: ABCA4
plus-end kinesin complex: KIF15, KIF3B
  Any complex that includes a dimer of molecules from the kinesin superfamily and any associated proteins, and moves towards the plus end of a microtubule. (Gene Ontology, GO_0005873)
phagocytic vesicle lumen: GNLY, HGS, LTF, MPO, PGLYRP1
  The volume enclosed by the membrane of a phagocytic vesicle. (Gene Ontology, GO_0097013)
clathrin-sculpted glutamate transport vesicle membrane: RAB3A, SLC17A7, SYT1, VAMP2
  The lipid bilayer surrounding a clathrin-sculpted glutamate transport vesicle. (Gene Ontology, GO_0060203)
nuclear envelope lumen: ALOX5, APP, CCAR1, PLAAT1, SORL1, TUBB2A
  The region between the two lipid bilayers of the nuclear envelope; 20-40 nm wide. (Gene Ontology, GO_0005641)
Mad-Max complex: MAX, MXD1
  A transcriptional repressor complex that consists of a heterodimer of the bHLH-ZIP proteins Mad and Max. (Gene Ontology, GO_0070443)
CHOP-C/EBP complex: CEBPA, CEBPB, DDIT3
  A heterodimeric protein complex that is composed of the transcription factor CHOP (GADD153) and a member of the C/EBP family of transcription factors. (Gene Ontology, GO_0036488)
SPOTS complex: ORMDL1, ORMDL2, ORMDL3, SPTLC1
  A multiprotein complex at least composed of serine palmitoyltransferases and ORM proteins (known as ORMDL proteins in mammals and other higher vertebrates) that plays a key role in sphingolipid homeostasis. (Gene Ontology, GO_0035339)
gamma-catenin-TCF7L2 complex: JUP
  A protein complex that contains gamma-catenin and TCF7L2 (TCF4), binds to the TCF DNA motif within a promoter element, and is involved in the regulation of WNT target gene transcription. (Gene Ontology, GO_0071665)
synaptobrevin 2-SNAP-25-syntaxin-3-complexin complex: CPLX1, CPLX2
  A SNARE complex that contains synaptobrevin 2 (VAMP2), SNAP-25, syntaxin 3, and a complexin (or orthologs thereof). (Gene Ontology, GO_0070554)
Shc-EGFR complex: EGFR, SHC1
  A protein complex that contains the epidermal growth factor receptor (EGFR) and the adaptor protein Shc, and is involved in linking EGFR activation to the p21-Ras pathway. (Gene Ontology, GO_0070435)
interleukin-5 receptor complex: SDCBP
  A protein complex that binds interleukin-3; comprises an alpha and a beta subunit. The alpha chain is specific to the interleukin-5 receptor, whereas the beta chain is shared with the receptors for granulocyte-macrophage colony-stimulating factor and interleukin-3. (Gene Ontology, GO_0005895)
cortical microtubule: NUMA1
  Arrays of microtubules underlying and connected to the plasma membrane in the cortical cytosol. (Gene Ontology, GO_0055028)
cell body fiber: SACS, SPTBN4
  A neuron projection that is found in unipolar neurons and corresponds to the region between the cell body and the point at which the single projection branches. (Gene Ontology, GO_0070852)
proximal neuron projection: MAP2
interleukin-18 receptor complex: IL18R1, IL18RAP
  A protein complex that binds interleukin-18; comprises an alpha and a beta subunit. (Gene Ontology, GO_0045092)
dendritic microtubule: BAG2, MAP1A, ZNF804A
  Any microtubule in a dendrite, a neuron projection. (Gene Ontology, GO_1901588)
sperm plasma membrane: ABHD2, CCR6, EPPIN, LYZL6
female germ cell nucleus: STPG4
  The nucleus of the female germ cell, a reproductive cell in females. (Gene Ontology, GO_0001674)
cortical granule: ASTL, CALR, HEXB, MYH9, NLRP5, PADI6
  A secretory vesicle that is stored under the cell membrane of an egg. These vesicles fuse with the egg plasma membrane as part of egg activation and are part of the block to polyspermy. (Gene Ontology, GO_0060473)

Collection: GO Cellular Component Annotations 2023
